Disease: Experimental Leukemia
Species: Mus musculus
Database: Rat Genome Database disease ontology annotations
Description: Leukemia induced experimentally in animals by exposure to leukemogenic agents, such as VIRUSES; RADIATION; or by TRANSPLANTATION of leukemic tissues.
Identifier: DOID:9004441
Synonyms: Animal Leukemia Model; Animal Leukemia Models; Experimental Leukemias
Parent terms: is a leukemia; is a Experimental Neoplasms
Evidence codes: IDA direct assay; IMP mutant phenotype; ISO sequence orthology

Genes annotated directly (9):
- Cbl (Cbl proto-oncogene): treatment, IMP PMID:20890046
- Cbx7 (chromobox 7): IMP PMID:25434821
- Cdkn2a (cyclin dependent kinase inhibitor 2A): IMP PMID:10090949
- Fgfr1 (fibroblast growth factor receptor 1): treatment, ISO PMID:22781593
- Il1a (interleukin 1 alpha): treatment, IDA PMID:2117483
- Lat2 (linker for activation of T cells family, member 2): ISO from CTD PMID:32587277
- Nras (Nras proto-oncogene, GTPase): induces, ISO PMID:9142215
- Ptpn11 (protein tyrosine phosphatase, non-receptor type 11): ISO from CTD PMID:32417439
- Runx1 (runt related transcription factor 1): treatment, IMP PMID:19236814
